Kinase: CDK1 (cyclin dependent kinase 1)
Organism: Homo sapiens
Source: KEA3, HIPPIE library
Content: binding partners from HIPPIE

Interacting proteins (276):
ABL1, ACADVL, ALB, ALYREF, ANAPC4, ANG, ARID4A, ARMC8, ASCC3, ATP2A2, ATP6V0D1, AURKA, AURKB, BAG3, BARD1, BCL2, BCL2L1, BIRC5, BOLA2, BRCA1, BTRC, BUB1, CCDC102B, CCDC14, CCDC6,
CCDC8, CCNA1, CCNA2, CCNB1, CCNB1IP1, CCNB2, CCND1, CCND3, CCNE1, CCNF, CCNK, CCT4, CCT5, CCT7, CD8A, CDC20, CDC25B, CDC25C, CDC37, CDC6, CDCA2, CDCA5, CDK1, CDK13, CDK17,
CDK2, CDK3, CDK7, CDKN1A, CDKN1B, CDKN1C, CDKN3, CDT1, CEP63, CHEK1, CIITA, CILK1, CKS1B, CKS2, CNOT7, COX15, CRTAP, CSN2, CSNK2A1, CUL7, CUTA, CXCR1, DAB2, DCD, DCTN6,
DEDD, DENR, DLD, DLG5, DLGAP5, DLST, DNM1L, DONSON, DSP, DTL, E2F1, E2F4, EEF2K, EFTUD2, EGFR, EGLN3, EIF2AK2, EIF4A3, EP300, EPN1, ERH, ERLIN2, ESCO1, EZH2, FANCA,
FANCC, FANCG, FBXO5, FBXO6, FEN1, FLG2, FN1, FOXA1, FOXM1, FOXO1, FYN, FZR1, G3BP1, GADD45A, GADD45B, GADD45G, GATA2, GFAP, GLI1, GMNN, H1-0, H1-1, H1-3, H1-5, H2BC3,
HDAC5, HDAC6, HDGF, HEXIM1, HIF1A, HIF1AN, HMGA1, HMGB1, HRNR, HSD17B10, HSD17B8, HSP90AA1, HSPA4, HSPB1, HTRA2, HUWE1, IFI16, IKZF5, IL16, IL3RA, INCENP, ITGA4, ITGB3, JAK3, JUN,
JUP, KAT5, KATNAL2, KCND3, KCTD12, KDM4A, KIF11, KIF26B, KMT2E, KPRP, LARP7, LATS1, LMNB1, LYN, LYZ, LZTS1, MAP1LC3B, MAP4, MARCKS, MBP, MDM4, MEPCE, MGMT, MKI67, MLKL,
MOB2, MSI2, MVD, MYC, MYT1, NCAPD2, NCAPG, NCAPH, NDE1, NDEL1, NF2, NFKB1, NSFL1C, NTRK1, NUCLEOLIN, OBSL1, OTUB1, PA2G4, PAK6, PBK, PCBP1, PKMYT1, PML, POLA1, PPM1B,
PPP1CA, PPP1CC, PPP1R13L, PPP2R1A, PPP2R1B, PRC1, PRDX2, PRKCB, PSMA6, PTMA, PTPN6, RACGAP1, RB1, RBMXL2, RELB, REPS2, RGCC, RMND5A, RNF123, RNF4, RNPS1, RPA1, RRM2, RRP1B, RUNX1,
RYK, SAFB, SAMHD1, SCML2, SCYL2, SFN, SINHCAF, SIRT1, SKP2, SLBP, SLC25A5, SNW1, SORT1, SOX2, SP1, SPAG5, SQSTM1, SSBP1, STAU1, STK3, SUMO2, TCP1, TES, TFDP1, TMEM165,
TNIP2, TNNC1, TP53, TP53BP1, TRAP1, TRIM25, TSC1, TSPYL2, TXN, UBE2I, UBE3A, UCHL1, UHRF2, UIMC1, USP16, USP19, USP22, USP32, USP45, VCAM1, VDAC1, WEE1, XIAP, ZBTB16, ZNF746,
ZRANB2
